congenital stationary night blindness autosomal dominant 3
Danio rerio, Alliance of Genome Resources disease annotations

A congenital stationary night blindness characterized by autosomal dominant inheritance that has material basis in heterozygous mutation in the GNAT1 gene on chromosome 3p21.

Identifier: DOID:0110715
Synonyms: CSNBAD3; Nougaret type congenital stationary night blindness
Parent terms: is a congenital stationary night blindness; is a autosomal dominant disease
Evidence codes: IEA electronic annotation

Associated genes (1):
- gnat1 (G protein subunit alpha transducin 1): implicated via orthology, IEA based on GNAT1 (Hsa)
